Organism: Homo sapiens
Source: Enrichr library GlyGen Glycosylated Proteins 2022
Set type: proteins carrying a glycan
Resource: https://www.glygen.org/

Genes (9):
CLN5 F11R FN1 LAMP1 LAMP2 NCAN ST3GAL1 SYPL1 TMEM87A

Gene set: G50372IH
